Organism: Homo sapiens
Source: GenCC gene-disease validity submissions

Genes (1):
- FICD (FIC domain protein adenylyltransferase): limited (autosomal recessive, Ambry Genetics); strong (autosomal recessive, PanelApp Australia) PMID:36136088

Disease: spastic paraplegia 92, autosomal recessive
Identifier: MONDO:0975746
